biliberdin reductase (NADH) activity
Bos taurus, Gene Ontology annotations

Catalysis of the reaction: bilirubin IXalpha + NAD+ = biliverdin IXalpha + NADH+ H+.

Identifier: GO:0106276
Synonyms: biliberdin reductase (NAD+) activity
Parent terms: is a biliverdin reductase [NAD(P)H] activity
Aspect: molecular function
Evidence codes: IEA electronic annotation

Genes annotated directly (1):
- BLVRA (biliverdin reductase A): enables, IEA
